Compound: HESPERADIN
Species: Homo sapiens
Database: DGIdb

Targets (80):
- ACVRL1 (activin A receptor like type 1): inhibitor; DTC
- ALK (ALK receptor tyrosine kinase): inhibitor; DTC
- AURKA (aurora kinase A): inhibitor; DTC
- AURKB (aurora kinase B): inhibitor; DTC, GuideToPharmacology
- AXL (AXL receptor tyrosine kinase): inhibitor; DTC
- BLK (BLK proto-oncogene, Src family tyrosine kinase): inhibitor; DTC
- BMP2K (BMP2 inducible kinase): inhibitor; DTC
- BRSK2 (BR serine/threonine kinase 2): inhibitor; DTC
- BTK (Bruton tyrosine kinase): inhibitor; DTC
- CDK16 (cyclin dependent kinase 16): inhibitor; DTC
- CLK1 (CDC like kinase 1): inhibitor; DTC
- CLK2 (CDC like kinase 2): inhibitor; DTC
- CLK4 (CDC like kinase 4): inhibitor; DTC
- CSF1R (colony stimulating factor 1 receptor): inhibitor; DTC
- CSK (C-terminal Src kinase): inhibitor; DTC
- CSNK2A1 (casein kinase 2 alpha 1): inhibitor; DTC
- CSNK2A2 (casein kinase 2 alpha 2): inhibitor; DTC
- EIF2AK4 (eukaryotic translation initiation factor 2 alpha kinase 4): inhibitor; DTC
- EPHA3 (EPH receptor A3): inhibitor; DTC
- EPHA5 (EPH receptor A5): inhibitor; DTC
- EPHA6 (EPH receptor A6): inhibitor; DTC
- EPHA7 (EPH receptor A7): inhibitor; DTC
- EPHB1 (EPH receptor B1): inhibitor; DTC
- FER (FER tyrosine kinase): inhibitor; DTC
- FES (FES proto-oncogene, tyrosine kinase): inhibitor; DTC
- FGFR1 (fibroblast growth factor receptor 1): inhibitor; DTC
- FGFR3 (fibroblast growth factor receptor 3): inhibitor; DTC
- FGFR4 (fibroblast growth factor receptor 4): inhibitor; DTC
- FLT3 (fms related receptor tyrosine kinase 3): inhibitor; DTC
- FYN (FYN proto-oncogene, Src family tyrosine kinase): inhibitor; DTC
- HCK (HCK proto-oncogene, Src family tyrosine kinase): inhibitor; DTC
- IGF1R (insulin like growth factor 1 receptor): inhibitor; DTC
- INSR (insulin receptor): inhibitor; DTC
- INSRR (insulin receptor related receptor): inhibitor; DTC
- KDR (kinase insert domain receptor): inhibitor; DTC
- LCK (LCK proto-oncogene, Src family tyrosine kinase): inhibitor; DTC
- LTK (leukocyte receptor tyrosine kinase): inhibitor; DTC
- MAP4K5 (mitogen-activated protein kinase kinase kinase kinase 5): inhibitor; DTC
- MAPK10 (mitogen-activated protein kinase 10): inhibitor; DTC
- MAPK8 (mitogen-activated protein kinase 8): inhibitor; DTC
- MARK1 (microtubule affinity regulating kinase 1): inhibitor; DTC
- MARK4 (microtubule affinity regulating kinase 4): inhibitor; DTC
- MERTK (MER proto-oncogene, tyrosine kinase): inhibitor; DTC
- MUSK (muscle associated receptor tyrosine kinase): inhibitor; DTC
- NEK2 (NIMA related kinase 2): inhibitor; DTC
- NTRK1 (neurotrophic receptor tyrosine kinase 1): inhibitor; DTC
- NTRK2 (neurotrophic receptor tyrosine kinase 2): inhibitor; DTC
- NTRK3 (neurotrophic receptor tyrosine kinase 3): inhibitor; DTC
- PAK3 (p21 (RAC1) activated kinase 3): inhibitor; DTC
- PAK5 (p21 (RAC1) activated kinase 5): inhibitor; DTC
- PDGFRB (platelet derived growth factor receptor beta): inhibitor; DTC
- PHKG2 (phosphorylase kinase catalytic subunit gamma 2): inhibitor; DTC
- PLK4 (polo like kinase 4): inhibitor; DTC
- PRKAA1 (protein kinase AMP-activated catalytic subunit alpha 1): inhibitor; DTC
- PRKAA2 (protein kinase AMP-activated catalytic subunit alpha 2): inhibitor; DTC
- PTK2 (protein tyrosine kinase 2): inhibitor; DTC
- PTK2B (protein tyrosine kinase 2 beta): inhibitor; DTC
- RET (ret proto-oncogene): inhibitor; DTC
- ROS1 (ROS proto-oncogene 1, receptor tyrosine kinase): inhibitor; DTC
- RPS6KA1 (ribosomal protein S6 kinase A1): inhibitor; DTC
- RPS6KA3 (ribosomal protein S6 kinase A3): inhibitor; DTC
- RPS6KA4 (ribosomal protein S6 kinase A4): inhibitor; DTC
- RPS6KA5 (ribosomal protein S6 kinase A5): inhibitor; DTC
- SLK (STE20 like kinase): inhibitor; DTC
- SRC (SRC proto-oncogene, non-receptor tyrosine kinase): inhibitor; DTC
- SRPK1 (SRSF protein kinase 1): inhibitor; DTC
- STK10 (serine/threonine kinase 10): inhibitor; DTC
- STK16 (serine/threonine kinase 16): inhibitor; DTC
- STK17A (serine/threonine kinase 17a): inhibitor; DTC
- STK3 (serine/threonine kinase 3): inhibitor; DTC
- STK33 (serine/threonine kinase 33): inhibitor; DTC
- STK38L (serine/threonine kinase 38 like): inhibitor; DTC
- STK4 (serine/threonine kinase 4): inhibitor; DTC
- TGFBR1 (transforming growth factor beta receptor 1): inhibitor; DTC
- TNIK (TRAF2 and NCK interacting kinase): inhibitor; DTC
- TTK (TTK protein kinase): inhibitor; DTC
- TXK (TXK tyrosine kinase): inhibitor; DTC
- TYK2 (tyrosine kinase 2): inhibitor; DTC
- ULK3 (unc-51 like kinase 3): inhibitor; DTC
- YES1 (YES proto-oncogene 1, Src family tyrosine kinase): inhibitor; DTC
